Organism: Homo sapiens
Source: ChEA3 tissue library, pancreas
Content: genes co-expressed with the factor in samples of this tissue

Co-expressed genes (300):
TRIP12, NAA25, YTHDC2, NFAT5, USP24, RPS6KB1, PGAP1, ZNF507, CDK12, SCAF4, WDR26, TAF1, WDR35, ZNF280C, RBAK, UHRF2, U2AF1, RP3-395C13.1, CSNK2A2, RMP64, RP11-75A9.3, QSER1, HNRNPA1P49, RFX7, TENT2,
AHCTF1, FBXO11, NPM1P26, AC008522.1, CEP170, SMG1, CALM2P2, ERCC6, AGO2, RTTN, MTX3, MLLT10, TAS2R15P, RP11-326C3.16, CLASP1, WRN, SEC61A2, USP45, R3HDM1, DENND5B, PHLDB2, WNK1, MTCYBP21, HNRNPA3P9, CUBN,
PRPF39, TRIM33, OGT, WDR19, AOC2, IGF2BP3, PHF21A, RNF169, MED13, PDE10A, KIAA0753, PHB1P9, ATXN7, EP300, SUGP2, C5orf22, RP11-526D8.11, AC011290.5, GOLGA8S, SENP1, MTND1P8, RLF, PKN2, PAXBP1, INO80D,
KPNA4, DOCK11, NUP153, ELOCP19, SMG1P2, RP11-175P13.3, POM121C, RINT1, FMNL2, CRYZP1, ABCA10, RAP2B, EDRF1, BRWD3, NPIPB6, MASP2, RPL7P57, HTR6, RBM33, ZNF655, CYB5D1, HIVEP1, YLPM1, GPR135, SPRY4,
PAXIP1, SLC39A10, PTX3, ANKHD1, TXLNG, CTD-2083E4.5, USP13, RP11-274B21.1, ZDHHC14, XPO4, OCLM, UBXN7, CCDC39, PARGP1, PTCD3, NBPF8, RSPO4, BTAF1, TASOR2, TSSK3, RP11-814E24.3, STX2, OGA, RBM26, ALMS1,
PKD1L1, DNER, VN1R83P, NEMP2, RBM12B, ZNF644, LHX4, HAUS6, GPAT3, ZBTB24, RP11-334A14.2, LATS1, MED14, ICAM5, KDM3A, SLC38A2, DHX57, BRAF, MFSD1P1, EMSY, MDN1, HNRNPA1P16, ERMP1, ZMYM4, NCBP3,
TARBP1, MAP4K5, USF3, OLA1P1, PRDM2, ASAP1, POM121, ARID2, PSMD8P1, TOPBP1, GUCA1B, RP11-290L1.4, RP11-331H2.4, WNT8B, C2orf66, OSR1, ZNF700, RP11-573M3.3, ABCC2, NPM1P30, FXR1, RNF32, PSME4, INTS2, CNOT1,
PPWD1, GOLGA8H, CTD-2010I16.1, DNM1L, ANAPC1, PHLPP2, WAC, GABRD, NOXRED1, ZNF326, ADAM17, RPL23AP34, FBXO30, EPHA4, FSD1, SUPV3L1, CLCN5, GCFC2, ZNF207, XRN1, SCML2, MTND6P21, RP11-96J15.1, KLHL15, MTND5P1,
CBR3, ABI2, GPSM2, MOK, SFPQ, OPA1, RBM14-RBM4, AC004893.10, EREG, RGMB, SEMA3A, ADGRG6, EXOSC10, SOS1, HNRNPH1, CTD-2339M3.1, NUP155, TLK2, RYK, DESI2, GOLGA8J, LCOR, NFU1P2, LRRC8D, RP11-220I1.4,
CBLL1, ATR, ZNF217, LMLN, RP11-339B21.8, GATAD2B, GTF2IP14, AREL1, RAB7A, CCT7P2, HSPA8P19, RFKP1, HOXB8, CHD5, DMTF1, PFN1P2, RP11-537I16.2, ERRFI1, RBBP6, OTUD4, ZKSCAN8, HELZ, HOXB9, CTDSPL2, DBIL5P,
HNRNPH1P1, PHF10, RP11-178C3.8, ZFP90, ZNF182, CPNE8, PRPS1P2, TTC13, NAA15, MAPK6P3, RP11-173A8.2, AP000662.9, TPM3P1, TRA2B, YES1, RP11-521C10.1, RP11-568G11.4, MTND5P26, TTC21B, PLGLB1, PRELID3A, LMBR1, SMCHD1, WDR75, RICTOR,
RP11-571F15.2, RP11-332O19.2, RP4-631H13.6, MRPS18AP1, SYNJ1, PHC3, BRD7P4, SYNCRIP, NR2C1, NPAS2, RNF182, PIKFYVE, CAMSAP2, C1QL4, DLG1, ASB15, TET2, UGT1A12P, TANC2, GTF3C3, KDM3B, MTND4LP16, SAP130, NPY6RP, JMJD1C

Transcription factor: MYSM1 (Myb like, SWIRM and MPN domains 1)
